Organism: Mus musculus
Source: MSigDB 2026.2.Mm, GO biological process

Members (5):
- Mybbp1a (MYB binding protein (P160) 1a)
- Rab11fip4 (RAB11 family interacting protein 4 (class II))
- Rpl23 (ribosomal protein L23)
- Rrp8 (ribosomal RNA processing 8)
- Trp53 (transformation related protein 53)

Gene list: GOBP_REGULATION_OF_G1_TO_G0_TRANSITION
regulation of G1 to G0 transition
Exact source: GO:1903450
